Organism: Homo sapiens
Source: Rat Genome Database disease ontology annotations
Evidence codes: IAGP association of genotype and phenotype

Genes annotated directly (1):
- RAPSN (receptor associated protein of the synapse): IAGP from ClinVar; IAGP from OMIM; IAGP from ClinVar PMID:11791205; 7 more

Disease: fetal akinesia deformation sequence syndrome 2
A fetal akinesia deformation sequence that has material basis in homozygous or compound heterozygous mutation in the RAPSN gene on chromosome 11p11.2.
Identifier: DOID:0111378
Synonyms: FADS2; fetal akinesia deformation sequence 2
Parent terms: is a autosomal recessive disease; is a fetal akinesia deformation sequence syndrome
